# decreased nerve fiber response intensity

Organism: Mus musculus
Source: Mouse Genome Informatics, Mammalian Phenotype annotations of single-gene genotypes

reduction in the value for changes in the degree of de- or hyperpolarization or number of action potentials in response to a specific stimulus recorded in a single or several nerve fiber(s)

Genes whose perturbation gives this phenotype (2):
- Cacna1a (calcium channel, voltage-dependent, P/Q type, alpha 1A subunit): Cacna1a<tg-la>/Cacna1a<tg-la> PMID:11718712
- Tacr1 (tachykinin receptor 1): Tacr1<tm1Sph>/Tacr1<tm1Sph> PMID:9537323

Identifier: MP:0003481
Synonyms: decreased nerve fibre response intensity; reduced nerve fiber response intensity; reduced nerve fibre response intensity
Parent terms: is a abnormal nerve fiber response intensity
